Organism: Gallus gallus
Source: Gene Ontology annotations
Aspect: molecular function
Evidence codes: IBA biological aspect of ancestor; IEA electronic annotation; ISS sequence or structural similarity

Genes annotated directly (2):
- MB (myoglobin): enables, ISS; IEA
- PRDX6 (peroxiredoxin 6): enables, IBA; IEA

Genes annotated directly: enables, IEA (9):
DUOX1 GPX1 GPX2 GPX3 GPX4 PTGS1 PTGS2 SESN2 TPO

Genes annotated directly: enables, IEA; IBA (6):
PCMTD2 EPX PXDN GPX7 GPX8 LPO

Further genes annotated to more specific terms (15):
- CAT (catalase)
- CLIC2 (chloride intracellular channel 2)
- CP (ceruloplasmin)
- GSTA3 (glutathione S-transferase alpha 3)
- GSTK1 (glutathione S-transferase kappa 1)
- HEPH (hephaestin)
- LTC4S (leukotriene C4 synthase)
- MGST1 (microsomal glutathione S-transferase 1)
- MGST2 (microsomal glutathione S-transferase 2)
- MGST3 (microsomal glutathione S-transferase 3)
- PARK7 (Parkinsonism associated deglycase)
- PRDX1 (peroxiredoxin 1)
- PRDX3 (peroxiredoxin 3)
- PRDX4 (peroxiredoxin 4)
- TXNRD1 (thioredoxin reductase 1)

GO term: peroxidase activity
Catalysis of the reaction: a reduced substrate + ROOH = an oxidized substrate + ROH + H2O.
Identifier: GO:0004601
Synonyms: peroxidase reaction
Parent terms: is a antioxidant activity; is a oxidoreductase activity, acting on peroxide as acceptor
Child terms with annotated genes: catalase activity (2); glutathione peroxidase activity (15); phospholipid-hydroperoxide glutathione peroxidase activity (5); NADPH peroxidase activity (1); peroxiredoxin activity (5); lactoperoxidase activity (1); haloperoxidase activity (1)
